Organism: Drosophila melanogaster
Source: Gene Ontology annotations
Aspect: biological process
Evidence codes: IDA direct assay

Genes annotated directly (1):
- mir-1 (mir-1 stem loop): involved in, IDA PMID:28246214

GO term: negative regulation of cardiac myofibril assembly
Any process that stops, prevents or reduces the frequency, rate or extent of cardiac myofibril assembly.
Identifier: GO:1905305
Synonyms: down regulation of cardiac myofibril assembly; down regulation of cardiac myofibril development; down regulation of cardiac myofibril morphogenesis; down-regulation of cardiac myofibril assembly; down-regulation of cardiac myofibril development; down-regulation of cardiac myofibril morphogenesis
Parent terms: is a negative regulation of cytoskeleton organization; is a negative regulation of organelle assembly; is a negative regulation of supramolecular fiber organization; is a regulation of cardiac myofibril assembly; is a negative regulation of cardiac muscle cell differentiation
Regulates: negatively regulates cardiac myofibril assembly
